GO term: tRNA pseudouridine(38-40) synthase activity
Species: Sus scrofa
Database: Gene Ontology annotations
Description: Catalysis of the reaction: uridine(38/39/40) in tRNA = pseudouridine(38/39/40) in tRNA. Modifies uridine(38), uridine(39) and/or uridine(40) in tRNA.
Identifier: GO:0160147
Synonyms: PSUI activity; tRNA pseudouridylate synthase
Parent terms: is a tRNA pseudouridine synthase activity
Aspect: molecular function
Evidence codes: IEA electronic annotation

Genes annotated directly (2):
- PUS1 (pseudouridine synthase 1): enables, IEA
- PUSL1 (pseudouridine synthase like 1): enables, IEA
